Organism: Caenorhabditis elegans
Source: WormEnrichr library Coexpression Predicted GO Biological Process 2018
Set type: genes predicted for the term from their co-expression with genes already linked to it

Genes (200):
tol-1, mcd-1, scc-3, sam-10, rbc-1, tra-2, atx-2, unc-71, tbc-13, lrp-2, rpm-1, tub-2, hbl-1, snrp-200, zyg-8, syg-1, prp-8, vps-11, agef-1, cmtr-1, pigw-1, taf-6.2, ttc-7, pad-1, sel-2,
hmp-2, unc-34, uso-1, klp-19, ntl-3, cdh-4, lpd-3, dhc-1, chc-1, snf-6, taf-2, lam-2, atg-9, rin-1, src-1, sqd-1, phka-1, col-99, phkb-1, zfp-1, set-16, xrn-1, hmp-1, lin-7, rme-8,
fzr-1, pop-1, lgl-1, crb-1, lin-13, rga-4, apc-17, trr-1, cam-1, laf-1, eel-1, him-1, vab-10, sptf-3, sur-2, vab-1, R09E10.5, pezo-1, top-2, dna-2, gcn-2, nkcc-1, wnk-1, par-3, spc-1,
icp-1, smc-4, ten-1, gap-3, mrck-1, hcp-1, rsa-2, nos-3, pole-1, clec-78, Y56A3A.2, ama-1, luc-7L3, pifk-1A, npp-6, mel-28, mab-20, psme-4, daf-2, atm-1, magi-1, npp-3, sqv-6, ebp-1, let-765,
scc-2, let-526, gcn-1, ptp-3, ani-2, mtm-3, par-1, rom-4, unc-70, sax-2, pfs-2, cnt-2, sax-7, xpd-1, hmr-1, R06F6.8, tftc-1, vps-15, ani-1, npp-10, tln-1, Y59C2A.2, dlg-1, F47G4.4, hgap-2,
nhl-2, sfa-1, dys-1, ubr-5, rrf-3, arid-1, vps-13D, ebax-1, sax-3, rme-6, coh-1, lat-1, nmy-2, pqn-80, set-26, dhhc-8, ssl-1, tbc-9, lin-17, par-4, ints-2, afd-1, tlk-1, syg-2, cand-1,
unc-44, csk-1, npp-14, cogc-1, sec-16A.1, vps-50, clk-2, jac-1, unc-40, taf-1, sdc-3, npp-9, mel-11, itsn-1, unc-33, plx-2, syd-2, sma-1, ajm-1, tsg-101, grdn-1, lin-38, ints-1, hecd-1, plx-1,
cdh-3, gex-2, lin-36, clh-5, chd-3, dog-1, nurf-1, cbp-1, zoo-1, zyg-9, egl-27, Y54E2A.4, npp-21, mep-1, M04F3.5, cpsf-1, sec-16A.2, top-3B, let-711, hpo-11, ego-2, lem-2, gck-4, depd-5, let-363

Gene list: ectodermal digestive tract morphogenesis (GO:0048567)
